# classical-complement-pathway C3/C5 convertase complex

Organism: Xenopus laevis
Source: Gene Ontology annotations
Aspect: cellular component
Evidence codes: ISS sequence or structural similarity

A heterodimeric protein complex that catalyzes the cleavage of complement components C3 and C5, and acts in the classical pathway of complement activation; consists of one monomer of C2a and one monomer of C4b; C2a is the catalytic subunit, but cannot catalyze cleavage alone.

Genes annotated directly (1):
- c3.L (complement C3 L homeolog): part of, ISS

Identifier: GO:0005601
Parent terms: is a extracellular protein-containing complex; is a catalytic complex
